Organism: Homo sapiens
Source: Enrichr library Rare Diseases AutoRIF Gene Lists
Set type: genes associated with a disease
Resource: https://amp.pharm.mssm.edu/geneshot/

Genes (41):
LRP5, GREM1, POLE, FMN1, NRP2, SMOC1, GSTT1, KIF21A, IRF6, TGFB1, WNT10B, MAL, CCNB1, ITCH, MMP2, TAT, TG, TUBB3, LRP4, FAS, GAA, LRP6, PHOX2A, BMP1, GOT2,
LCAT, CDH1, SPARC, ACD, TP63, ZFP1, APRT, WNT7A, CDH3, TAB1, DPEP1, CTRL, HP, CES1, TUBB2B, SLC2A1

Gene list: Oligosyndactyly
